Organism: Saccharomyces cerevisiae S288C
Source: Saccharomyces Genome Database phenotype annotations

Genes whose perturbation gives this phenotype (14):
- CHO1 (CDP-diacylglycerol-serine O-phosphatidyltransferase): null, systematic mutation set PMID:30471359
- VPS16 (tethering complex subunit VPS16): null, systematic mutation set PMID:30471359
- ERG3 (C-5 sterol desaturase): null, systematic mutation set PMID:30471359
- VPS25 (ESCRT-II subunit protein VPS25): null, systematic mutation set PMID:30471359
- VMA2 (H(+)-transporting V1 sector ATPase subunit B): null, systematic mutation set PMID:30471359
- GPH1 (glycogen phosphorylase): null, systematic mutation set PMID:30471359
- GUP1 (O-acyltransferase): null, systematic mutation set PMID:30471359
- DRS2 (aminophospholipid-translocating P4-type ATPase DRS2): null, systematic mutation set PMID:30471359
- CHC1 (clathrin heavy chain): null, systematic mutation set PMID:30471359
- VPS9 (guanine nucleotide exchange factor VPS9): null, systematic mutation set PMID:30471359
- POP2 (CCR4-NOT core DEDD family RNase subunit POP2): null, systematic mutation set PMID:30471359
- ERG4 (delta(24(24(1)))-sterol reductase): null, systematic mutation set PMID:30471359
- MAP1 (methionine aminopeptidase MAP1): null, systematic mutation set PMID:30471359
- SAC1 (phosphatidylinositol-3-phosphatase SAC1): null, systematic mutation set PMID:30471359

Phenotype: resistance to chemicals: decreased (4-hydroxybenzoic acid)
Parent terms: is a resistance to chemicals: decreased
